ERG 21242973 CHIPCHIP JURKAT HUMAN
Homo sapiens, ChEA3, literature ChIP-seq library

Content: genes bound by the factor in one published ChIP-seq study

Putative targets (307):
MICALL2, RECQL4, GFI1, RIPPLY3, SLBP, FZD7, LRP8, POLR2J, CELSR2, ELFN2, BMP3, MICA, RASSF1, RBM38, PCSK6, ZNF185, PIWIL1, NUCLEOLIN, NCAPH2, ERICH1, PCDHB8, SLC33A2, HPDL, ESRP2, MERTK,
PCSK9, LAMP1, NOC2L, NRBP2, PURB, GALNT16, SMC5, ATAD2, TRADD, PGM5, EN1, SAMD11, BATF3, GRIK3, STK25, PTPRG, HBA2, ORMDL3, PDF, TRIL, GULP1, TBX2, KCND3, MAFG, ZNF804B,
CPTP, CNTFR, SLC35D3, SYT6, TMEM179, LTBR, NPR3, LRFN5, KLHL34, NEUROD1, GATA4, C8G, MOCOS, STAT5A, SP8, OBP2A, ZIC4, TRIM47, CSMD1, IRS1, GCC1, CYRIA, DERL3, SVOPL, MSC,
PTGDR, CELSR3, PODXL, ALX1, PTGER2, KCNJ4, FAM43B, FZD8, BARHL2, ASB6, CAMK2N1, TBX1, CNMD, ACYP1, KCNA1, EDIL3, FBXO16, HS6ST1, ADGRA3, ARHGDIA, PXMP2, WNT11, BIN1, GRIN2C, MT1M,
GRPEL1, CHST2, SUSD4, NEUROG1, HTRA4, WNT2, CYP26B1, CDH1, HK2, UBAC2, IRX3, TWIST1, DNASE1L2, RPL22, RXRA, BRD9, SSTR5, LHX3, TPSG1, ELL3, NTRK2, EYA4, FEV, CLDN7, UPP1,
NSMF, GPR31, BOLL, EPB41L4A-DT, LHX2, SCNN1B, WNT9A, TBKBP1, ACTN2, UAP1L1, NPR1, UBP1, MYRIP, TRIM36, PHOX2B, MYOD1, TMEM200B, AQP12A, STK11, KLHL40, OLIG2, TACSTD2, ATP6AP1, PRSS3, TBX4,
L1TD1, DOK6, CCND1, LINC00336, KIF26A, ARRB1, DUSP4, CALCB, SNX14, EMX1, ZNF697, F13A1, MAOA, PCDHGA4, LMX1B, TSPAN2, FAM43A, CTSL, MUC17, HSF1, TIMM9, STC2, GJB2, NR6A1, VAT1,
DCAF12L1, IL12A, PTGER3, CBLN1, RAB11FIP4, SLC25A21, PITPNM3, SLC30A2, SOX3, TFAP2C, EN2, CDK9, LRATD1, ERBB4, DUSP5P1, KY, OGFOD2, KIF26B, RBM46, CDC37, MAB21L2, FSTL3, SOX11, CAMKV, SLC12A9,
AMIGO3, MAF1, DIO3, EPO, SYTL1, HBM, AHRR, CDC50B, SH3BP2, GALR2, RHPN1, ACP1, TINAGL1, SDF4, ULBP1, NDUFA13, ST6GALNAC5, CD14, MYORG, ADRA1A, RFX4, VSTM2L, LMCD1, NID2, FGF2,
IGF2BP1, ELOVL2, STAB1, DNAJB6, PRDM14, TTLL4, SBNO2, PRDM12, KCNQ5, LHX1, AK3, JRK, MSLNL, PCDHB13, ICAM4, WNK2, NDRG1, SSBP4, DUSP7, GPR6, HDAC4, DRD4, PENK, PTGIS, OSBPL10,
SOX21, CDC42EP3, MFSD11, ACAP3, PIGY, CNIH3, NAMPT, GABRQ, ZDHHC8BP, ANKRD39, ANO5, ZNF141, LRAT, SLC27A3, PKP4, PCDHA1, CDKN1C, LRRC4, CPSF1, SLC4A11, CDH24, TOX2, CD7, TMPRSS2, GSX2,
PCDHB10, NPBWR1, PCDHGB4, TNFRSF25, ITPKB, PRIMA1, NXPH1, ADRA2B, GP1BB, GPRC5C, NRN1, ECEL1P2, NPNT, RUSC1, FRG1, KIFC2, CADM3, UPB1, CYB5A, MST1, TOM1L2, LHFPL3, TP73, RBPJL, FGFRL1,
DEGS2, SALL1, RNF208, MSX1, RBP1, SRSF8, COL7A1
